Organism: Saccharomyces cerevisiae S288C
Source: Gene Ontology annotations
Aspect: molecular function
Evidence codes: IBA biological aspect of ancestor; IDA direct assay; IEA electronic annotation; IGI genetic interaction; ISS sequence or structural similarity

Genes annotated directly (3):
- ENA1 (Na(+)/Li(+)-exporting P-type ATPase ENA1): enables, IGI with ENA2 PMID:1657642; IDA PMID:9315618; IEA; IBA
- ENA2 (Na(+)-exporting P-type ATPase ENA2): enables, IGI with ENA1 PMID:1657642; IEA; IBA
- ENA5 (putative Na(+)-exporting P-type ATPase ENA5): enables, IEA; IBA; ISS PMID:7664728

GO term: P-type sodium transporter activity
Enables the transfer of a solute or solutes from one side of a membrane to the other according to the reaction: ATP + H2O + Na+(in) = ADP + phosphate + Na+(out); by a phosphorylative mechanism.
Identifier: GO:0008554
Synonyms: sodium exporting ATPase activity, phosphorylative mechanism; sodium transmembrane transporter activity, phosphorylative mechanism; sodium-exporting ATPase activity, phosphorylative mechanism; sodium-translocating P-type ATPase activity
Parent terms: is a sodium ion transmembrane transporter activity; is a P-type ion transporter activity; is a ATPase-coupled monoatomic cation transmembrane transporter activity
